Amnestic State
Homo sapiens, DisGeNET, curated associations

UMLS: C0750907
Class: Mental or Behavioral Dysfunction

Associated genes (17):
- APP (amyloid beta precursor protein): score 0.30; CTD; 1 papers
- AVP (arginine vasopressin): score 0.30; CTD; 1 papers
- CSF2 (colony stimulating factor 2): score 0.30; CTD; 1 papers
- GNAI1 (G protein subunit alpha i1): score 0.30; CTD; 1 papers
- GNAI3 (G protein subunit alpha i3): score 0.30; CTD; 1 papers
- GRP (gastrin releasing peptide): score 0.30; CTD; 1 papers
- IL1A (interleukin 1 alpha): score 0.30; CTD; 1 papers
- IL2 (interleukin 2): score 0.30; CTD; 1 papers
- IL6 (interleukin 6): score 0.30; CTD; 1 papers
- NGF (nerve growth factor): score 0.30; CTD; 2 papers
- PDYN (prodynorphin): score 0.30; CTD; 1 papers
- POMC (proopiomelanocortin): score 0.30; CTD; 1 papers
- PREP (prolyl endopeptidase): score 0.30; CTD; 1 papers
- TAC1 (tachykinin precursor 1): score 0.30; CTD; 3 papers
- TRH (thyrotropin releasing hormone): score 0.30; CTD; 3 papers
- SIGMAR1 (sigma receptor chaperone 1): score 0.30; CTD; 1 papers
- HRH3 (histamine receptor H3): score 0.30; CTD; 1 papers
